detection of UV
Drosophila melanogaster, Gene Ontology annotations

The series of events in which an ultraviolet radiation (UV light) stimulus is received and converted into a molecular signal. Ultraviolet radiation is electromagnetic radiation with a wavelength in the range of 10 to 380 nanometers.

Identifier: GO:0009589
Synonyms: detection of ultraviolet light stimulus; detection of ultraviolet radiation stimulus; detection of UV light stimulus; detection of UV radiation stimulus
Parent terms: is a response to UV; is a detection of light stimulus
Child terms with annotated genes: phototransduction, UV (5)
Aspect: biological process
Evidence codes: IMP mutant phenotype; TAS traceable author statement

Genes annotated directly (3):
- ninaE (neither inactivation nor afterpotential E): involved in, IMP PMID:19303299
- Rh3 (Rhodopsin 3): involved in, TAS PMID:10611962
- Rh4 (Rhodopsin 4): involved in, TAS PMID:10611962

Further genes annotated to more specific terms (3):
- ninaC (neither inactivation nor afterpotential C)
- ninaB (neither inactivation nor afterpotential B)
- ninaD (neither inactivation nor afterpotential D)
